isocitrate dehydrogenase (NADP+) activity (GO:0004450)
Mus musculus, miEAA, GO Annotations indirect mature

microRNAs (2):
- mmu-miR-181a-5p
- mmu-miR-340-5p
